# Coffin-Siris syndrome 5

Organism: Rattus norvegicus
Source: Rat Genome Database disease ontology annotations
Evidence codes: ISO sequence orthology

A Coffin-Siris syndrome characterized by delayed psychomotor development, intellectual disability, coarse facial features, and hypoplasia of the distal phalanges, particularly the fifth digit that has material basis in heterozygous mutation in the SMARCE1 gene on chromosome 17q21.2.

Genes annotated directly (1):
- Smarce1 (SWI/SNF related BAF chromatin remodeling complex subunit E1): ISO from OMIM; ISO from ClinVar PMID:23929686

Identifier: DOID:0112368
Synonyms: CSS5
Parent terms: is a Coffin-Siris syndrome
